retinal degeneration
Mus musculus (genes given as human orthologs), Harmonizome dataset MPO Gene-Phenotype Associations

Link: http://www.informatics.jax.org/searches/Phat.cgi?id=MP:0001326
Set type: phenotype
Association: gene-phenotype associations from phenotyping studies of knockout mice
Measurement: association by various assays depending on phenotype

Genes (80):
AGTPBP1 AIFM1 AIPL1 AIRE ALKBH1 APOE ASIC2 ATP1B2 BBIP1 BBS1 BBS12 BBS2 BBS4 C1QTNF5 CCL13 CCR2 CDHR1 CEP290 CHSY1 CLCN2 CLCN3 CLCN7 CLN3 CLN6 CLN8
CRB1 CX3CR1 ERCC6 FSCN2 GNAT1 GNGT1 GNPTAB GUCY2D LPCAT1 LRP5 MCOLN1 MERTK MFRP MITF MKKS NPHP1 NR2E1 NR2E3 OAT PANK2 PDE6A PDE6B PDGFB PIK3CG PIN1
POLG2 PROM1 PRPF3 PRPF31 PRPF8 PRPH2 RHO RLBP1 ROCK2 ROM1 RORB RP1 RPE65 RPGR RRAS2 SAXO6 SEMA4A SLC1A3 SLC6A6 SMOC1 SPARC TTC8 TTPA TUB TULP1
TYR UCHL3 UNC119 USH1C WHRN
